MP_ENLARGED_FOURTH_VENTRICLE
Mus musculus, MSigDB 2026.2.Mm, Mammalian Phenotype Ontology

increased size of the irregularly shaped cavity in the rhombencephalon, between the medulla oblongata, the pons, and the isthmus in front, and the cerebellum behind; it is continuous with the central canal of the cord below and with the cerebral aqueduct above, and through its lateral and median apertures it communicates with the subarachnoid space

Exact source: MP:0008534

Members (8):
- Fgfr2 (fibroblast growth factor receptor 2)
- L1cam (L1 cell adhesion molecule)
- Mks1 (MKS transition zone complex subunit 1)
- Npas3 (neuronal PAS domain protein 3)
- Rb1 (RB transcriptional corepressor 1)
- Sh3pxd2a (SH3 and PX domains 2A)
- Tead1 (TEA domain family member 1)
- Zfp423 (zinc finger protein 423)
